Organism: Mus musculus (genes given as human orthologs)
Source: Harmonizome dataset MPO Gene-Phenotype Associations
Set type: phenotype
Association: gene-phenotype associations from phenotyping studies of knockout mice
Measurement: association by various assays depending on phenotype

Genes (391):
ERCC8 SPARC FLT3LG SUCO ASXL1 GJC2 ID1 MAEA GPR55 LMO2 MFAP2 ENTPD5 LYST JAK3 CTSV ESR1 TMEM64 USP21 IL4 TNFRSF1B SCYL1 HIVEP3 TRPV5 KL MANBA
RB1 TNIP1 ITGB3 PTPRE PDK4 RIOX2 IDUA HOXA5 XYLT1 SGMS2 CSF2 MC4R HJV IRAK3 MFSD8 ABCD2 RELB TRIB1 IL34 LEP CSF3R BATF3 PGR INS GBA1
TCIRG1 LEPR FES GIMAP6 ATP1A3 CNOT3 SELL GATA1 PLAT CLEC4E PRSS50 ANKH HCST LYZ ESR2 ICAM1 NOS2 LGALS3 ESRRA PTGER4 ADGRE1 PLP1 IRF8 TWSG1 ATP6V0D2
THRB MTOR SMAD3 TRAF6 ARSG ARSA MSX2 SPI1 OGG1 C5AR1 SYK NOD2 GJD4 LITAF NLRC3 CNN2 EBF1 MPZ CCBE1 CCL13 NPY2R CCR2 CSF1R TMUB1 BMAL1
SMPD1 PIK3C2A ABCD1 HSPG2 SBNO2 SFTPD ARHGAP15 THRA BHLHE41 LSP1 RAG2 FOXP3 ADAM8 COL10A1 CCR4 TCF7 TNFSF11 CD68 MMP9 CLDN18 PTN INPP4B C3AR1 ABCG1 IRS1
MSI2 TNFAIP3 RFX5 IL10 ELMOD1 TRIB2 BCL6B NFKB2 TBK1 CERS6 VCAM1 RGS10 NDUFS4 EPG5 TREM1 HOXB8 STEAP4 CXCL14 BCL3 ADRB2 CHI3L1 PTPN6 KMT2A CTSK NPM1
GPSM3 AIRE DKK2 LRP5 ADIPOQ TOB2 NPC1 DCSTAMP POSTN EGR1 ITGB2 SPPL2A GPC3 ATP2A2 MX1 IGHM GFI1 GLMP NR3C1 ITGAL DOK3 IGF2 IFNAR1 LIMD1 GNAI2
AGER MIR122 TSPAN2 SPTA1 NAGLU SLC29A3 RAF1 ABHD12 AKR1A1 CCR3 RAD50 CYP19A1 IL18 CCR1 PTH GAB2 TET2 CD40LG TSPAN33 IKZF1 IL13 NCOR2 CNTF RASSF2 STK4
LILRB4 CX3CL1 DLL1 GRN FOSL2 HCK ZBTB46 PSAP HRG C3 APC NXNL1 RAG1 FBLIM1 IFNB1 DIAPH1 CCL7 BIRC3 LIFR ITGB6 SUMF1 TLR4 CAMK4 WAS ARID4A
NRAS OSCAR ERCC6 FZD9 UACA CARTPT REL CP IL6ST PTGS2 CLEC10A SLC35C1 TGFB1 NFKBIA SPIC PCSK1 SOAT1 UNC13D RARRES2 TNFRSF11A CEBPA IL36R CD200 SQSTM1 PROX1
NPR3 CCN3 GPR183 KCNA5 SCTR NGFR LIPA NKX2-3 ASL TIPE2 MEFV JAK2 LRRK2 NPC2 PRKDC CLCN7 JDP2 RUNX3 CCR6 NFKB1 MMP2 FLT3 SENP1 IL4R ACP2
DRD2 RUNX2 CTSD TGM2 LYN LIF GALC GGT1 PLA2G15 NFKBIB PLCG2 CMKLR1 B3GNT6 WDR1 HHEX TRPM2 PTGER2 HR SIGLEC15 CD207 TYROBP KITLG MRPL54 LRRK1 NLRP3
SERPINB2 ZFP36 KMT2E NEU1 PTPN2 SGPL1 PRKAG1 NOS1 ZDHHC13 MAPKAPK2 MPO CD44 P2RX7 ANKRD11 IAPP IL2RG IL20RA TNF FUT4 CD47 CYP27B1 SPNS2 KLF15 GNMT CSF1
ADGRF5 MDK B9D1 FARP2 PTPRC THBS1 CD81 NF1 SH3BP2 KISS1R GPR68 PDLIM7 C4A ERCC2 PIK3CG MAN2B1 CX3CR1 CORO1A INPP5D PRPH2 NFE2L2 RUNX1 ZFPM1 CHD7 EPAS1
GSN PEX7 CLEC2D IFNG NFE2 IL17RB SETD5 IL6 SHCBP1 ITGA4 BACH2 CCR5 LDLR CDKN1A VCP STAT1 TNFRSF11B MITF CAV1 CSF3 LCN2 SIRT7 TNFRSF1A DIDO1 CTBS
SPP1 FGFR3 SLC4A2 SH2B3 FOS GNPTAB RHO HSD17B4 SORBS1 PSTPIP2 AHR BGLAP CEBPB PTHLH BCL2L11 EN1

Gene set: abnormal mononuclear phagocyte morphology
any structural anomaly of a vertebrate phagocyte with a single nucleus (Mammalian Phenotype Ontology, MP_0008248)
Link: http://www.informatics.jax.org/searches/Phat.cgi?id=MP:0008248
